# mitochondrial complex IV deficiency nuclear type 9

Organism: Xenopus tropicalis
Source: Alliance of Genome Resources disease annotations
Evidence codes: IEA electronic annotation

A COX deficiency, infantile mitochondrial myopathy that has material basis in homozygous mutation in the COA5 gene on chromosome 2q11.

Associated genes (1):
- coa5 (cytochrome c oxidase assembly factor 5): implicated via orthology, IEA based on COA5 (Hsa)

Identifier: DOID:0080359
Synonyms: CEMCOX3; fatal infantile cardioencephalomyopathy due to cytochrome c oxidase (COX) deficiency-3; fatal infantile cardioencephalomyopathy due to cytochrome c oxidase deficiency 3; MC4DN9
Parent terms: is a COX deficiency, infantile mitochondrial myopathy; is a autosomal recessive disease
